# squalene synthase [NAD(P)H] activity

Organism: Candida tropicalis MYA-3404
Source: Gene Ontology annotations
Aspect: molecular function
Evidence codes: IEA electronic annotation

Catalysis of the reaction: 2 (2E,6E)-farnesyl diphosphate + H+ + NAD(P)H = 2 diphosphate + NAD(P)+ + squalene.

Genes annotated directly (1):
- ERG9 (bifunctional farnesyl-diphosphate farnesyltransferase/squalene synthase): enables, IEA

Identifier: GO:0051996
Synonyms: presqualene synthase activity; presqualene-diphosphate synthase activity; squalene synthase activity
Parent terms: is a prenyltransferase activity
